microRNA set: apoptotic DNA fragmentation (GO:0006309)
Species: Homo sapiens
Database: miEAA, GO Annotations indirect mature

microRNAs (210):
hsa-let-7a-5p, hsa-let-7b-5p, hsa-let-7c-5p, hsa-let-7d-5p, hsa-miR-101-3p, hsa-miR-103a-3p, hsa-miR-106a-3p, hsa-miR-107, hsa-miR-1184, hsa-miR-1236-3p, hsa-miR-124-3p, hsa-miR-1253, hsa-miR-1255b-2-3p, hsa-miR-125a-3p, hsa-miR-1263, hsa-miR-1285-3p, hsa-miR-1292-3p, hsa-miR-1296-5p, hsa-miR-130a-3p, hsa-miR-130b-3p, hsa-miR-133b, hsa-miR-141-5p, hsa-miR-1468-3p, hsa-miR-148a-3p, hsa-miR-148b-3p,
hsa-miR-150-5p, hsa-miR-151a-3p, hsa-miR-152-3p, hsa-miR-154-5p, hsa-miR-15a-5p, hsa-miR-15b-5p, hsa-miR-16-5p, hsa-miR-186-3p, hsa-miR-186-5p, hsa-miR-18a-3p, hsa-miR-18a-5p, hsa-miR-1913, hsa-miR-192-5p, hsa-miR-193b-5p, hsa-miR-195-5p, hsa-miR-196a-3p, hsa-miR-197-3p, hsa-miR-1976, hsa-miR-19a-3p, hsa-miR-19b-3p, hsa-miR-200a-3p, hsa-miR-205-3p, hsa-miR-21-5p, hsa-miR-2116-3p, hsa-miR-215-5p,
hsa-miR-218-5p, hsa-miR-221-3p, hsa-miR-222-3p, hsa-miR-26b-5p, hsa-miR-296-3p, hsa-miR-29a-3p, hsa-miR-29b-3p, hsa-miR-29c-3p, hsa-miR-301a-3p, hsa-miR-301b-3p, hsa-miR-302a-3p, hsa-miR-302b-3p, hsa-miR-302c-3p, hsa-miR-302d-3p, hsa-miR-302e, hsa-miR-30a-5p, hsa-miR-31-3p, hsa-miR-3125, hsa-miR-3155a, hsa-miR-3155b, hsa-miR-3157-5p, hsa-miR-3160-3p, hsa-miR-3170, hsa-miR-3180-5p, hsa-miR-3187-3p,
hsa-miR-3187-5p, hsa-miR-3201, hsa-miR-320b, hsa-miR-324-3p, hsa-miR-335-5p, hsa-miR-3606-3p, hsa-miR-3613-3p, hsa-miR-3614-5p, hsa-miR-363-5p, hsa-miR-3665, hsa-miR-3666, hsa-miR-3675-5p, hsa-miR-372-3p, hsa-miR-373-3p, hsa-miR-374a-5p, hsa-miR-376a-5p, hsa-miR-377-5p, hsa-miR-382-5p, hsa-miR-3915, hsa-miR-3916, hsa-miR-3928-3p, hsa-miR-3929, hsa-miR-3936, hsa-miR-3978, hsa-miR-421,
hsa-miR-425-5p, hsa-miR-4271, hsa-miR-4279, hsa-miR-4282, hsa-miR-4295, hsa-miR-4311, hsa-miR-4428, hsa-miR-4435, hsa-miR-4476, hsa-miR-4478, hsa-miR-4533, hsa-miR-454-3p, hsa-miR-4641, hsa-miR-4651, hsa-miR-4691-5p, hsa-miR-4701-5p, hsa-miR-4705, hsa-miR-4716-5p, hsa-miR-4722-3p, hsa-miR-4725-5p, hsa-miR-4740-3p, hsa-miR-4755-3p, hsa-miR-4781-3p, hsa-miR-4791, hsa-miR-484,
hsa-miR-485-5p, hsa-miR-497-5p, hsa-miR-498-5p, hsa-miR-5001-3p, hsa-miR-5006-5p, hsa-miR-5008-3p, hsa-miR-508-5p, hsa-miR-513a-3p, hsa-miR-513c-3p, hsa-miR-5189-5p, hsa-miR-5197-3p, hsa-miR-519a-3p, hsa-miR-519b-3p, hsa-miR-519c-3p, hsa-miR-520a-3p, hsa-miR-520a-5p, hsa-miR-520b-3p, hsa-miR-520c-3p, hsa-miR-520d-3p, hsa-miR-520e-3p, hsa-miR-520g-5p, hsa-miR-525-5p, hsa-miR-548aj-5p, hsa-miR-548aw, hsa-miR-548f-5p,
hsa-miR-548g-5p, hsa-miR-548s, hsa-miR-548x-5p, hsa-miR-549a-3p, hsa-miR-5701, hsa-miR-581, hsa-miR-582-5p, hsa-miR-586, hsa-miR-588, hsa-miR-589-5p, hsa-miR-608, hsa-miR-6081, hsa-miR-612, hsa-miR-642a-3p, hsa-miR-642b-3p, hsa-miR-6512-3p, hsa-miR-654-3p, hsa-miR-661, hsa-miR-665, hsa-miR-6716-5p, hsa-miR-6720-5p, hsa-miR-6727-3p, hsa-miR-6737-3p, hsa-miR-6745, hsa-miR-6747-3p,
hsa-miR-6749-3p, hsa-miR-6778-3p, hsa-miR-6782-5p, hsa-miR-6787-3p, hsa-miR-6791-3p, hsa-miR-6792-3p, hsa-miR-6800-5p, hsa-miR-6801-3p, hsa-miR-6810-3p, hsa-miR-6812-3p, hsa-miR-6819-3p, hsa-miR-6829-3p, hsa-miR-6836-3p, hsa-miR-6849-3p, hsa-miR-6855-5p, hsa-miR-6859-5p, hsa-miR-6860, hsa-miR-6876-5p, hsa-miR-6877-3p, hsa-miR-6880-5p, hsa-miR-6884-5p, hsa-miR-6889-3p, hsa-miR-6890-5p, hsa-miR-7156-3p, hsa-miR-7157-3p,
hsa-miR-7160-5p, hsa-miR-766-3p, hsa-miR-766-5p, hsa-miR-8069, hsa-miR-8084, hsa-miR-877-5p, hsa-miR-890, hsa-miR-9-5p, hsa-miR-939-3p, hsa-miR-98-5p
